microRNA set: modulation by host of viral process
Species: Mus musculus
Database: miEAA, miRPathDB GO Biological process mature

microRNAs (1):
mmu-miR-133b-3p
